ghrelin receptor binding
Sus scrofa, Gene Ontology annotations

Binding to a ghrelin receptor.

Identifier: GO:0031768
Synonyms: type 1 growth hormone secretagogue GH-releasing peptide receptor binding
Parent terms: is a G protein-coupled receptor binding
Aspect: molecular function
Evidence codes: IBA biological aspect of ancestor; IEA electronic annotation; ISS sequence or structural similarity

Genes annotated directly (1):
- GHRL (ghrelin and obestatin prepropeptide): enables, IBA; IEA; ISS
